Organism: Xenopus laevis
Source: Alliance of Genome Resources disease annotations
Evidence codes: IEA electronic annotation

Associated genes (2):
- pygl.S (phosphorylase, glycogen, liver S homeolog): implicated via orthology, IEA based on PYGL (Hsa)
- pygl.L (phosphorylase, glycogen, liver L homeolog): implicated via orthology, IEA based on PYGL (Hsa)

Disease: glycogen storage disease VI
A glycogen storage disease characterized by enlargement of the liver, moderately low blood sugar, elevated levels of acetone and other ketone bodies in the blood and moderate growth retardation.
Identifier: DOID:2754
Synonyms: glycogenosis 6; Glycogenosis Type VI; glycogenosis VI; Glycogen storage disease 6; glycogen storage disease type VI; GSD6
Parent terms: is a autosomal recessive disease; is a glycogen storage disease; is a liver disease
